Organism: Saccharomyces cerevisiae S288C
Source: Alliance of Genome Resources disease annotations
Evidence codes: IEA electronic annotation

Associated genes (4):
- GTT2 (glutathione transferase GTT2): implicated via orthology, IEA based on GSTT1 (Hsa)
- HSP60 (chaperone ATPase HSP60): marker via orthology, IEA based on HSPD1 (Hsa)
- RAD3 (TFIIH/NER complex ATP-dependent 5'-3' DNA helicase subunit RAD3): implicated via orthology, IEA based on ERCC2 (Hsa)
- SOD2 (superoxide dismutase SOD2): implicated via orthology, IEA based on SOD2 (Hsa)

Further genes annotated to more specific terms (93):
- RCH1 (Rch1p)
- VMA5 (H(+)-transporting V1 sector ATPase subunit C)
- UFD1 (polyubiquitin-binding protein UFD1)
- ALD5 (aldehyde dehydrogenase (NAD(P)(+)) ALD5)
- BRF1 (transcription factor TFIIIB subunit BRF1)
- SMF1 (divalent metal ion transporter SMF1)
- RPC31 (DNA-directed RNA polymerase III subunit C31)
- SOD1 (superoxide dismutase SOD1)
- HTA1 (histone H2A)
- PHO91 (Pho91p)
- SMF3 (putative divalent metal ion transporter SMF3)
- FMS1 (polyamine oxidase)
- SAC7 (GTPase-activating protein SAC7)
- CYB5 (Cyb5p)
- TEP1 (putative phosphatidylinositol-3,4,5-trisphosphate 3-phosphatase)
- MPH1 (3'-5' DNA helicase)
- MIS1 (trifunctional formate-tetrahydrofolate ligase/methenyltetrahydrofolate cyclohydrolase/methylenetetrahydrofolate dehydrogenase MIS1)
- RAV2 (Rav2p)
- CDC42 (Rho family GTPase CDC42)
- FKH1 (forkhead family transcription factor FKH1)
- VPS4 (AAA family ATPase VPS4)
- CPR3 (peptidylprolyl isomerase CPR3)
- SOA1 (Soa1p)
- ADE3 (trifunctional formate-tetrahydrofolate ligase/methenyltetrahydrofolate cyclohydrolase/methylenetetrahydrofolate dehydrogenase ADE3)
- AAH1 (adenine deaminase)
- MRK1 (putative serine/threonine protein kinase MRK1)
- OGG1 (8-oxoguanine glycosylase OGG1)
- BCK1 (mitogen-activated protein kinase kinase kinase BCK1)
- POL30 (proliferating cell nuclear antigen)
- TEL1 (DNA-binding protein kinase TEL1)
- CDC25 (Ras family guanine nucleotide exchange factor CDC25)
- TNA1 (Tna1p)
- FZO1 (mitofusin)
- IDH1 (isocitrate dehydrogenase (NAD(+)) IDH1)
- PHO85 (cyclin-dependent serine/threonine-protein kinase PHO85)
- PTP1 (tyrosine protein phosphatase PTP1)
- TSA1 (thioredoxin peroxidase TSA1)
- MUP1 (Mup1p)
- VMA2 (H(+)-transporting V1 sector ATPase subunit B)
- DNM1 (dynamin-related GTPase DNM1)
- MYO1 (myosin 1)
- YHP1 (Yhp1p)
- BUD2 (GTPase-activating protein BUD2)
- MAD3 (Mad3p)
- TSA2 (thioredoxin peroxidase TSA2)
- RPO31 (DNA-directed RNA polymerase III core subunit RPO31)
- NUF2 (kinetochore-associated Ndc80 complex subunit NUF2)
- FIS1 (Fis1p)
- DAL5 (allantoate permease)
- BIM1 (microtubule-binding protein BIM1)
- RSP5 (NEDD4 family E3 ubiquitin-protein ligase)
- HTA2 (histone H2A)
- PHO87 (SPX domain-containing inorganic phosphate transporter)
- ECM14 (putative metallocarboxypeptidase)
- CDC73 (Cdc73p)
- SMF2 (divalent metal ion transporter SMF2)
- STE6 (ATP-binding cassette a-factor transporter STE6)
- TDH1 (glyceraldehyde-3-phosphate dehydrogenase (phosphorylating) TDH1)
- SKO1 (Sko1p)
- TSC11 (TORC2 complex subunit TSC11)
- YUH1 (ubiquitin-specific protease YUH1)
- TDH3 (glyceraldehyde-3-phosphate dehydrogenase (phosphorylating) TDH3)
- PLC1 (phosphatidylinositol phospholipase C)
- MAM3 (Mam3p)
- CTT1 (catalase T)
- YLR001C (uncharacterized protein)
- CPR1 (peptidylprolyl isomerase CPR1)
- RIM11 (serine/threonine protein kinase RIM11)
- ALD3 (aldehyde dehydrogenase (NAD(+)) ALD3)
- HMX1 (Hmx1p)
- MCD1 (kleisin alpha)
- PEX1 (AAA family ATPase peroxin 1)
- HMT1 (protein-arginine omega-N methyltransferase HMT1)
- CAC2 (Cac2p)
- ABF2 (DNA-binding protein ABF2)
- MET12 (methylenetetrahydrofolate reductase (NAD(P)H) MET12)
- TUB2 (beta-tubulin)
- CTA1 (catalase A)
- ARC40 (Arc40p)
- ACS1 (acetate--CoA ligase 1)
- SMT3 (SUMO family protein SMT3)
- ALD4 (aldehyde dehydrogenase (NADP(+)) ALD4)
- PIM1 (ATP-dependent Lon protease PIM1)
- MET13 (methylenetetrahydrofolate reductase (NAD(P)H) MET13)
- ALD2 (aldehyde dehydrogenase (NAD(+)) ALD2)
- PMT4 (dolichyl-phosphate-mannose-protein mannosyltransferase)
- THI73 (Thi73p)
- GLC7 (type 1 serine/threonine-protein phosphatase catalytic subunit GLC7)
- PHO90 (SPX domain-containing inorganic phosphate transporter)
- ACS2 (acetate--CoA ligase ACS2)
- ALD6 (aldehyde dehydrogenase (NADP(+)) ALD6)
- TDH2 (glyceraldehyde-3-phosphate dehydrogenase (phosphorylating) TDH2)
- EST2 (telomerase reverse transcriptase)

Disease: mouth disease
A gastrointestinal system disease that is located in the mouth.
Identifier: DOID:403
Synonyms: mouth diseases
Parent terms: is a sensory system disease; is a gastrointestinal system disease; is a Stomatognathic Diseases
Child terms with annotated genes: oral cavity carcinoma in situ (1); mucositis (2); salivary gland disease (5); tooth disease (21); tongue disease (7); Behcet's disease (10); facial nerve disease (5); periodontal disease (8); oral submucous fibrosis (1); Mouth Abnormalities (21); Mouth Neoplasms (34); lip disease (24); stomatitis (6); oral mucosa leukoplakia (5)
